Transcription factor: Cdk9 (Cyclin-dependent kinase 9)
Species: Drosophila melanogaster
Database: TransmiR v3, ChIP-seq

Level 1: binding at a predicted promoter (17):
dme-mir-11, dme-mir-12, dme-mir-2282, dme-mir-283, dme-mir-304, dme-mir-306, dme-mir-33, dme-mir-4955, dme-mir-4957, dme-mir-4962, dme-mir-4968, dme-mir-4978, dme-mir-79, dme-mir-9388, dme-mir-998, dme-mir-9b, dme-mir-9c
